# normal mitochondrial electron transport, NADH to ubiquinone

Organism: Schizosaccharomyces pombe
Source: PomBase single-locus phenotype annotations

A cellular process phenotype observed in the vegetative growth phase of the life cycle in which the occurrence of mitochondrial electron transport from NADH to ubiquinone is normal (i.e. indistinguishable from wild type).

Genes whose perturbation gives this phenotype (1):
- var1 (mitochondrial ribosomal small subunit Var1): urfa-anaR-6 (partial_amino_acid_deletion, Not assayed or wild type, Enzyme assay data) PMID:2065367

Identifier: FYPO:0004018
Synonyms: normal mitochondrial electron transport, NADH to ubiquinone, during vegetative growth
Parent terms: is a normal cellular process during vegetative growth
